Organism: Homo sapiens
Source: Harmonizome dataset HMDB Metabolites of Enzymes
Set type: metabolite
Association: protein-metabolite associations by manual literature curation
Measurement: association by literature curation

Genes (34):
APOA1, APOA4, APOA5, APOB, APOC3, APOE, CD36, CEL, CES1, CETP, CPT1A, CPT1B, CPT2, DGAT1, DGAT2, LIPA, LIPC, LIPE, LIPF, LIPG, LPL, MGLL, MOGAT1, MOGAT2, MOGAT3,
MTTP, P4HB, PLB1, PNLIP, PNLIPRP1, PNLIPRP2, PNPLA3, PNPLA4, SLC27A1

Gene set: TG(20:3n6/20:3(5Z,8Z,11Z)/18:4(6Z,9Z,12Z,15Z))
Link: http://www.hmdb.ca/metabolites/HMDB53803
